GO term: mitochondrial RNA 3'-end processing
Species: Saccharomyces cerevisiae S288C
Database: Gene Ontology annotations
Description: Any process involved in forming the mature 3' end of an RNA molecule transcribed from a mitochondrial genome; occurs in the mitochondrion.
Identifier: GO:0000965
Parent terms: is a mitochondrial RNA processing; is a RNA 3'-end processing
Child terms with annotated genes: mitochondrial tRNA 3'-end processing (1)
Aspect: biological process
Evidence codes: IBA biological aspect of ancestor

Genes annotated directly (1):
- SUV3 (ATP-dependent RNA helicase SUV3): involved in, IBA

Further genes annotated to more specific terms (1):
- TRZ1 (tRNase Z)
